Organism: Homo sapiens
Source: DisGeNET, all sources
Class: Disease or Syndrome

Score 0.3 or more (19):
- CALCA (calcitonin related polypeptide alpha)
- DCR (Down syndrome chromosome region)
- RCAN1 (regulator of calcineurin 1)
- GATA1 (GATA binding protein 1)
- GSTM2 (glutathione S-transferase mu 2)
- CXCL8 (C-X-C motif chemokine ligand 8)
- MTHFR (methylenetetrahydrofolate reductase)
- NTF3 (neurotrophin 3)
- S100B (S100 calcium binding protein B)
- SLC19A1 (solute carrier family 19 member 1)
- SOD1 (superoxide dismutase 1)
- PRDX2 (peroxiredoxin 2)
- VIP (vasoactive intestinal peptide)
- PRDX6 (peroxiredoxin 6)
- MIRLET7C (microRNA let-7c)
- MIR125B2 (microRNA 125b-2)
- MIR155 (microRNA 155)
- MIR99A (microRNA 99a)
- MIR802 (microRNA 802)

Disease: Trisomy 21, Meiotic Nondisjunction
UMLS: C0432417
